# drugs

Organism: Homo sapiens
Source: Harmonizome dataset GeneRIF Biological Term Annotations
Set type: biological term
Association: gene-biological term associations from literature-supported statements describing functions of genes
Measurement: association by literature curation

Genes (409):
ABCA1, ABCB1, ABCB11, ABCC1, ABCC2, ABCC3, ABCC4, ABCC8, ABCG2, ABI2, ABL1, ACE, ACHE, ADD1, ADIPOQ, ADORA1, ADORA2A, ADORA2B, ADORA3, AGER, AHR, AKAP13, AKR1B1, AKT1, ALB,
ALK, ALPP, ANXA4, AOC1, AOX1, APAF1, APEX1, APOA5, APOC3, APOE, APP, AR, ARRB2, ASGR1, ASPN, ATG5, ATOX1, ATP1B1, ATP7A, ATRN, BACH2, BAK1, BAP1, BAX, BCAM,
BCL2, BCL2L1, BCL6, BDNF, BECN1, BIRC2, BIRC5, BRAF, BRCA1, BRSK2, BSG, BUB1B, CASP3, CASP8, CASR, CAT, CAV1, CBFB, CD40, CD40LG, CDA, CDC42, CDK16, CDK5, CDK9,
CDKN1A, CDKN2A, CES1, CFTR, CHEK1, CHODL, CIAPIN1, CLDN2, CLEC1B, CLU, COMP, COMT, CRBN, CREBBP, CRHR1, CSE1L, CSNK2A1, CTNNB1, CTSB, CTSH, CTSL, CTSS, CUL5, CXCL2, CXCL8,
CXCR1, CXCR2, CXXC4, CYP1A1, CYP1A2, CYP24A1, CYP2B6, CYP2C19, CYP2C8, CYP2C9, CYP2D6, CYP2E1, CYP3A4, CYP3A5, CYP3A7, CYP46A1, CYP4F2, DBH, DDB1, DDX3X, DIABLO, DRD2, E2F1, EFNB2, EGFR,
ENG, EP300, EP400, ERBB2, ERCC1, ETV4, EZH2, F5, FAS, FASLG, FBXO6, FDFT1, FDPS, FFAR1, FGF13, FMO1, FMR1, FXN, FXYD1, GABRA1, GABRB2, GABRG2, GCLC, GHRL, GJA1,
GLP1R, GNRHR2, GPR37, GRM4, GSK3B, H2AX, HBA1, HDAC1, HDAC6, HEXIM1, HGF, HIF1A, HLA-B, HLA-DQB1, HMBS, HMOX1, HNRNPH1, HNRNPH2, HPSE2, HRH1, HSP90AA1, HSP90AB1, HSPB1, HSPB2, HTATIP2,
HTR2A, HTR2C, HTR7, HVCN1, ICAM1, IDH2, IDO1, IFNG, IFNL3, IGF1R, IL10, IL11, IL12RB1, IL17A, IL2, IL23R, IL2RA, IL36RN, IMPDH2, INPPL1, INS, IRS1, ITGA2, ITGA3, ITGA6,
JAK2, KAT5, KCNC1, KCNC2, KCNH2, KCNJ2, KCNT1, KDM1A, KDR, KL, LAMA5, LAT2, LEP, LEPR, LIMK2, LPA, LRPPRC, MAD2L1, MAOA, MAP2K2, MAP3K1, MAPK1, MAPK12, MAPK14, MAPK3,
MAPK7, MAPK8, MDM2, MET, MGMT, MIR155HG, MMP2, MMP9, MSH3, MSLN, MTHFR, MTOR, MUC4, MVP, MYH9, MYOD1, NAF1, NAMPT, NAT2, NCAM1, NEWENTRY, NFE2L2, NFKB1, NMU, NOD2,
NOS2, NOX4, NPC1, NPRL2, NQO1, NR1I2, NR3C1, NRAS, NRG1, NTRK2, OPRM1, P2RY12, PANX1, PARP1, PARVA, PCDH19, PDZD4, PIK3CA, PIK3R1, PIK3R2, PMAIP1, PML, POU2F2, PPARA, PPARG,
PRDX5, PRKCA, PRKCB, PRKD1, PRL, PRNP, PROM1, PSEN1, PSMD10, PTEN, PTGS1, PTGS2, PTK2, PTK6, PTK7, PTPN1, PTPN11, PTX3, RAB27B, RAC1, RALA, RALBP1, RASSF1, RBX1, RELA,
RHOU, RNASEH1, RRM2B, RYR2, S100A4, S100A8, S100A9, SCN1A, SCN2A, SCN3A, SCN3B, SELE, SELENBP1, SERPINF1, SFN, SGK1, SLC13A3, SLC15A1, SLC16A3, SLC16A6, SLC16A7, SLC17A3, SLC22A1, SLC22A2, SLC22A5,
SLC22A8, SLC23A1, SLC25A15, SLC28A3, SLC29A1, SLC29A2, SLC29A4, SLC31A1, SLC46A1, SLC47A1, SLC47A2, SLC4A7, SLC5A8, SLC6A14, SLC6A2, SLC6A3, SLC6A4, SLCO1A2, SLCO1B1, SLCO1B3, SLCO2B1, SMN2, SNAI1, SNAI2, SNCA,
SNX2, SOD2, SP1, SPI1, SREBF1, SRXN1, STAT1, STAT3, STAT6, STMN1, SULT2A1, TDP1, TERT, THEMIS2, TLR3, TLR4, TNF, TNFRSF10A, TNFRSF10B, TNFSF10, TNFSF12, TNFSF4, TOP2A, TP53, TP63,
TPMT, TPP1, TRADD, TRIM32, TRPM2, TSHB, TSHR, TSPO, TUBB1, TUBB3, TYMP, UBE2B, UBE2I, UGT1A, UGT1A1, UGT1A9, ULBP1, UQCC1, USP18, USP7, UTS2, VEGFA, VIM, VKORC1, WLS,
WNK1, WNT5A, WNT6, WRN, XIAP, XRCC1, YBX1, YY1, ZAP70
